# Transport of inorganic cations anions and amino acids oligopeptides

Organism: Rattus norvegicus
Source: Reactome, Enrichment Map gene sets
Note: members projected from human orthologs

Genes (105):
- Slc9a9 (solute carrier family 9 member A9)
- Slc43a1 (solute carrier family 43 member 1)
- Slc5a8 (solute carrier family 5 member 8)
- Slc7a7 (solute carrier family 7 member 7)
- Slc4a10 (solute carrier family 4 member 10)
- Slc17a6 (solute carrier family 17 member 6)
- Slc4a4 (solute carrier family 4 member 4)
- Slc12a7 (solute carrier family 12 member 7)
- Slc9a5 (solute carrier family 9 member A5)
- Slc25a10 (solute carrier family 25 member 10)
- Slc4a8 (solute carrier family 4 member 8)
- Slc15a3 (solute carrier family 15 member 3)
- Slc1a3 (solute carrier family 1 member 3)
- Slc7a6 (solute carrier family 7 member 6)
- Calm3 (calmodulin 3)
- Slc15a1 (solute carrier family 15 member 1)
- Slc25a11 (solute carrier family 25 member 11)
- Slc25a29 (solute carrier family 25 member 29)
- Slc8b1 (solute carrier family 8 member B1)
- Slc25a26 (solute carrier family 25 member 26)
- Slc7a10 (solute carrier family 7 member 10)
- Slc3a1 (solute carrier family 3 member 1)
- Slc6a20a (solute carrier family 6 member 20a)
- Slc12a4 (solute carrier family 12 member 4)
- Slc4a2 (solute carrier family 4 member 2)
- Ahcyl2 (adenosylhomocysteinase-like 2)
- Slc1a1 (solute carrier family 1 member 1)
- Slc5a12 (solute carrier family 5 member 12)
- Slc36a2 (solute carrier family 36 member 2)
- Slc26a7 (solute carrier family 26 member 7)
- Slc38a2 (solute carrier family 38, member 2)
- Slc1a5 (solute carrier family 1 member 5)
- Slc12a1 (solute carrier family 12 member 1)
- Slc43a2 (solute carrier family 43 member 2)
- Slc8a1 (solute carrier family 8 member A1)
- Slc7a9 (solute carrier family 7 member 9)
- Sri (sorcin)
- Slc9a7 (solute carrier family 9 member A7)
- Slc17a7 (solute carrier family 17 member 7)
- Slc26a1 (solute carrier family 26 member 1)
- Slc20a2 (solute carrier family 20 member 2)
- Slc34a2 (solute carrier family 34 member 2)
- Slc6a6 (solute carrier family 6 member 6)
- Slc24a3 (solute carrier family 24 member 3)
- Slc5a5 (solute carrier family 5 member 5)
- Slc24a5 (solute carrier family 24 member 5)
- Slc9a2 (solute carrier family 9 member A2)
- Slc38a4 (solute carrier family 38, member 4)
- Slc12a5 (solute carrier family 12 member 5)
- Slc9a8 (solute carrier family 9 member A8)
- Slc12a2 (solute carrier family 12 member 2)
- Slc17a1 (solute carrier family 17 member 1)
- Slc36a4 (solute carrier family 36 member 4)
- Slc38a5 (solute carrier family 38, member 5)
- Slc4a1 (solute carrier family 4 member 1 (Diego blood group))
- Slc9a6 (solute carrier family 9 member A6)
- Slc12a3 (solute carrier family 12 member 3)
- Slc3a2 (solute carrier family 3 member 2)
- Slc25a1 (solute carrier family 25 member 1)
- Slc17a8 (solute carrier family 17 member 8)
- Slc9a4 (solute carrier family 9 member A4)
- Slc26a11 (solute carrier family 26 member 11)
- Slc9a3 (solute carrier family 9 member A3)
- Slc1a2 (solute carrier family 1 member 2)
- Slc6a15 (solute carrier family 6 member 15)
- Slc34a3 (solute carrier family 34 member 3)
- Slc34a1 (solute carrier family 34 member 1)
- Slc9a1 (solute carrier family 9 member A1)
- Slc1a6 (solute carrier family 1 member 6)
- Slc26a6 (solute carrier family 26 member 6)
- Slc6a18 (solute carrier family 6 member 18)
- Slc4a3 (solute carrier family 4 member 3)
- Slc20a1 (solute carrier family 20 member 1)
- Slc7a3 (solute carrier family 7 member 3)
- Slc16a10 (solute carrier family 16 member 10)
- Slc6a12 (solute carrier family 6 member 12)
- Slc6a19 (solute carrier family 6 member 19)
- Slc4a5 (solute carrier family 4 member 5)
- Slc7a11 (solute carrier family 7 member 11)
- Slc26a2 (solute carrier family 26 member 2)
- Slc25a18 (solute carrier family 25 member 18)
- Slc38a1 (solute carrier family 38, member 1)
- Slc4a9 (solute carrier family 4 member 9)
- Slc26a3 (solute carrier family 26 member 3)
- Slc1a7 (solute carrier family 1 member 7)
- Slc24a1 (solute carrier family 24 member 1)
- Slc6a14 (solute carrier family 6 member 14)
- Slc26a9 (solute carrier family 26 member 9)
- Slc12a6 (solute carrier family 12, member 6)
- Slc26a4 (solute carrier family 26 member 4)
- Slc25a22 (solute carrier family 25 member 22)
- Slc8a3 (solute carrier family 8 member A3)
- Slc38a3 (solute carrier family 38, member 3)
- Slc7a8 (solute carrier family 7 member 8)
- Slc24a2 (solute carrier family 24 member 2)
- Slc4a7 (solute carrier family 4 member 7)
- Slc8a2 (solute carrier family 8 member A2)
- Slc7a5 (solute carrier family 7 member 5)
- Slc7a1 (solute carrier family 7 member 1)
- Ctns (cystinosin, lysosomal cystine transporter)
- Slc15a4 (solute carrier family 15 member 4)
- Slc1a4 (solute carrier family 1 member 4)
- Slc32a1 (solute carrier family 32 member 1)
- Slc36a1 (solute carrier family 36 member 1)
- Slc24a4 (solute carrier family 24 member 4)

Identifier: 10184051
